Organism: Candida parapsilosis CDC317
Source: Gene Ontology annotations (part 2 of 2)
Aspect: molecular function
Further genes annotated only to more specific terms: 2678
Evidence codes: ND no data

Genes annotated directly: enables, ND, continued:
CPAR2_404290, CPAR2_800660, CPAR2_407850, CPAR2_107210, RPN7, CPAR2_600850, SPO72, CPAR2_406910, CPAR2_800140, SPE2, AUR1, PAM18, BDF1, CPAR2_212640, GCV3, BTA1, CPAR2_207340, IRS4, CPAR2_502810, CPAR2_808270, CPAR2_206680, YKU80, ECM7, CPAR2_407230, SGO1,
CPAR2_802560, ADR1, NAN1, CPAR2_207600, CWH43, CPAR2_803610, SLD5, CPAR2_201470, CPAR2_303480, CPAR2_208950, OAC1, NIF3, RPP2A, CPAR2_804140, SDA1, CPAR2_202020, CPAR2_406590, CPAR2_103050, CPAR2_801590, CPAR2_107530, CapafMr01, CPAR2_502930, RBR1, CPAR2_101160, CPAR2_106210,
CPAR2_804000, CPAR2_501940, CPAR2_502050, CPAR2_211500, CPAR2_110030, CPAR2_213140, CPAR2_102440, SEC15, PSP1, CPAR2_106200, CPAR2_702710, CPAR2_206290, CPAR2_101490, CPAR2_209430, CPAR2_302890, CPAR2_300310, CPAR2_402650, CPAR2_500740, CPAR2_404280, CPAR2_102230, MMD1, CPAR2_600810, DSL1, CPAR2_600570, SMD2,
CPAR2_805730, CPAR2_108200, CPAR2_405350, CPAR2_701910, CPAR2_402320, PNC1, OFR1, CPAR2_500610, CPAR2_107150, TOA2, CPAR2_808260, CPAR2_201930, RGS2, CPAR2_502550, CPAR2_600440, CPAR2_801520, SNM1, CPAR2_405620, GYP5, CPAR2_805530, CPAR2_102020, CPAR2_302460, CPAR2_200340, CPAR2_209590, CPAR2_500960,
CPAR2_806590, CPAR2_602070, HEM3, CPAR2_501240, CPAR2_807290, ACP12, CPAR2_503150, CPAR2_701410, CPAR2_502060, CPAR2_401160, CPAR2_105440, RPL29, CPAR2_104135, CPAR2_206110, CPAR2_405730, MED21, MET18, CPAR2_110130, CPAR2_203250, CPAR2_205090, CPAR2_502520, CPAR2_109800, CPAR2_501670, PRP3, CPAR2_407790,
CPAR2_109545, CPAR2_102120, CPAR2_806550, CPAR2_209450, SSU72, CPAR2_502320, NSP1, RPP2B, CPAR2_804920, CPAR2_502380, CPAR2_802850, TIM9, CPAR2_202880, CPAR2_808720, EMC9, CPAR2_105820, CPAR2_300340, CPAR2_803980, OPI1, CPAR2_302810, SOL1, CPAR2_405110, CPAR2_202730, FGR32, CPAR2_805950,
CPAR2_103340, CPAR2_213820, CPAR2_106580, CPAR2_304320, CPAR2_302980, CPAR2_101250, PRP45, CPAR2_805740, CPAR2_208340, CPAR2_212110, CPAR2_805300, ADH4, CPAR2_701330, ATP19, CPAR2_800450, CPAR2_702650, SEC1, NUO1, CPAR2_801720, CPAR2_403990, ROT1, CPAR2_800900, CPAR2_406650, CPAR2_807450, CPAR2_600860,
MSS11, CPAR2_401850, CPAR2_107450, ERD1, CPAR2_701110, CPAR2_104620, CPAR2_407370, CPAR2_103780, CPAR2_210390, CPAR2_808170, CPAR2_402660, CPAR2_101330, CPAR2_203770, CPAR2_213830, CPAR2_601390, CPAR2_300330, CPAR2_601700, MET13, CPAR2_404300, WSC1, CPAR2_402900, MDM10, CPAR2_104840, REG1, CPAR2_302130,
UME1, SEC8, CPAR2_110240, FGR3, SAC7, CPAR2_205520, SAS3, GLE1, CPAR2_808140, SAP9, SNO1, FUS1, CPAR2_108120, CPAR2_800100, CPAR2_208100, CPAR2_805620, PHO88, SAM50, CPAR2_800690, PWP2, CPAR2_503970, CapafMr02, CPAR2_805390, CPAR2_108300, CPAR2_106320,
CPAR2_806160, CPAR2_407740, COX7, CPAR2_801610, CCN1, CPAR2_212530, CPAR2_602970, CPAR2_102350, CPAR2_603110, CPAR2_404110, MRP2, PGA4, CPAR2_107890, PEX19, CPAR2_806510, SCL1, CPAR2_208310, CPAR2_201200, QCR9, CPAR2_100570, CPAR2_209970, CPAR2_202530, CYS4, ESP1, CPAR2_108770,
CPAR2_802170, CPAR2_214070, PEX4, SOF1, CPAR2_303400, CPAR2_209230, CPAR2_207620, CPAR2_600940, CPAR2_100850.1, SGT2, CPAR2_207860, CPAR2_104550, CPAR2_103090, CPAR2_500840, CPAR2_404500, RPS13, COX8, RNA1, CPAR2_201560, CPAR2_108970, CPAR2_201650, CPAR2_405460, CPP1, MUM2, CPAR2_407820,
CPAR2_303610, CPAR2_203460, CPAR2_106680, CPAR2_103310, CPAR2_407000, CPAR2_405695, CPAR2_212430, TIM17, CPAR2_103220, CPAR2_601600, CPAR2_109390, PGA33, CRZ2, APL4, MOH1, CPAR2_600920, CPAR2_206580, SNF5, ARO4, CPAR2_807090, THI20, PGA42, GIN1, TIF5, KIS1,
CPAR2_304110, CPAR2_800180, CPAR2_503600, CPAR2_100900.1, CPAR2_501510, CPAR2_804530, SHE9, CPAR2_601680, CPAR2_212040, CPAR2_402190, CPAR2_203430, CPAR2_108130, CPAR2_701420, CPAR2_501990, URA3, CPAR2_304160, ADE8, CPAR2_805830, CPAR2_200880, RSP5, LTV1, CPAR2_200710, CPAR2_406020, CPAR2_702570, SHY1,
CPAR2_704190, CPAR2_204760, CPAR2_801150, CPAR2_209600, CPAR2_400390, CPAR2_301350, CPAR2_202580, CHS7, CPAR2_103180, CPAR2_602830, CPAR2_212260, TIM50, CPAR2_501080, ENT3, CPAR2_303070, HGH1, CPAR2_600370, CPAR2_703890, STP4, CPAR2_600690, CPAR2_206800, CPAR2_500700, GST3, SYG1, CPAR2_301910,
BUD7, MRPL10, CDC11, CPAR2_501860, CPAR2_213930, CPAR2_603230, PGA63, CPAR2_303230, CPAR2_406700, CPAR2_206250, CPAR2_702470, CPAR2_203900, TOS4, MTS1, CPAR2_301230, CPAR2_801070, CPAR2_402690, DAD2, CPAR2_202490, CPAR2_302910, KIP4, MSB2, LPI9, CPAR2_303880, CPAR2_106070,
CPAR2_104650, PEP1, CPAR2_802650, CPAR2_206150, CPAR2_701740, CPAR2_404060, CPAR2_805070, CPAR2_603280, CPAR2_406250, CPAR2_105740, CPAR2_603130, CPAR2_208410, CPAR2_208660, CPAR2_205310, CPAR2_109200, CPAR2_105360, CPAR2_102190, PTP1, CPAR2_204480, CPAR2_208350, CPAR2_602000, SPO22, CPAR2_603040, CPAR2_301700, CPAR2_206170,
CPAR2_106490, FLO8, CPAR2_203710, ECM4, CPAR2_201140, CPAR2_104350, MRP7, CPAR2_805550, CPAR2_201890, NSA1, CPAR2_202740, CPAR2_402460, CPAR2_701660, CPAR2_406100, DCC1, CPAR2_207160, CPAR2_800060, CPAR2_502500, CPAR2_210900, CPAR2_200610, CPAR2_403770, CPAR2_405550, TSR2, CPAR2_603375, RMP1,
CPAR2_108460, CPAR2_806990, RCN1, CPAR2_803720, ELA1, CPAR2_803360, RHO3, HOS1, CPAR2_301720, CPAR2_805460, CPAR2_301610, CPAR2_100950, SAH1, RAX1, CPAR2_302250, CPAR2_204720, CPAR2_805080, CPAR2_406420, GDB1, CPAR2_401460, CPAR2_807250, CPAR2_101640, TIP1, CPAR2_209180, CPAR2_803910,
RAD50, CPAR2_500600, CPAR2_403100, CPAR2_101510, ABG1, NEP1, CPAR2_209140, CPAR2_602190, CPAR2_102480, SNG3, CPAR2_407480, CPAR2_200450, CPAR2_808370, VPS23, CPAR2_208900, CPAR2_102180, CPAR2_110120, CPAR2_601140, PEX17, CPAR2_402340, CPAR2_402980, CPAR2_503270, CPAR2_400360, VTC4, CPAR2_212925,
TOM20, CPAR2_205490, CPAR2_602660, RPL17B, PDR6, CPAR2_203650, CPAR2_210560, CPAR2_400110, CPAR2_407280, CPAR2_701010, CPAR2_805060, CPAR2_105480, CPAR2_803870, CPAR2_804670, NOP8, APL2, CPAR2_302560, CPAR2_209420, PSF2, CPAR2_207360, POR1, CPAR2_601200, CPAR2_800920, TOK1, CPAR2_803280,
IAH1, RPS27, CPAR2_204730, SKI8, UBC8, CPAR2_802860, MPP10, CPAR2_203400, CPAR2_200260, CPAR2_600330, CPAR2_301330, APS3, CPAR2_209960, DPM3, CPAR2_201330, ECM25, CPAR2_602700, CPAR2_803600, CPAR2_213290, CPAR2_103300, RUB1, CPAR2_805370, CPAR2_700370, CPAR2_602500, NOC2,
RIM21, RRN3, PEX3, ASH2, UTP18, SFC1, COQ4, BUB2, CPAR2_202050, CPAR2_501630, IML2, GCN3, CPAR2_102370, CPAR2_106540, CPAR2_404630, MCU1, CPAR2_502640, MUB1, STI1, CPAR2_603200, CPAR2_300830, CPAR2_102090, CPAR2_302770, RPS10, CPAR2_210340,
CPAR2_211790, CPAR2_200810, RIM101, SET3, CPAR2_800950, UBP1, CPAR2_701940, CPAR2_203880, CPAR2_801510, CPAR2_501800, CPAR2_602420, GCV2, NIP100, KEL1, CPAR2_103490, CPAR2_401590, CPAR2_806920, CPAR2_404850, CPAR2_801380, CPAR2_602135, NOP14, POM152, SER1, FGR15, CPAR2_301120,
CPAR2_206060, TFS1, CPAR2_212200, RPS22A, KCH1, CPAR2_404860, CPAR2_101110, CAN1, CPAR2_801270, CPAR2_109780, CPAR2_102340, CPAR2_200320, CPAR2_402170, CPAR2_109940, CPAR2_300290, CPAR2_106510, CPAR2_301090, CPAR2_404160, CPAR2_702760, CPAR2_407390, CPAR2_109330, MAM33, CPAR2_403700, CPAR2_201910, CPAR2_300380,
HLJ1, VPS16, CPAR2_100780, CPAR2_102390, CHS2, RTA3, EGD1, CPAR2_107600, CPAR2_406270, HCR1, SPP1, LYS1, CPAR2_600320, CPAR2_207660, CPAR2_503010, CPAR2_202830, PEX14, STN1, CPAR2_406070, CPAR2_303630, NAT2, STP2, CPH1, SNF7, FCR3,
CPAR2_602880, LYP1, ANB1, CPAR2_109090, CPAR2_204060, CPAR2_203560, CPAR2_401120, ADE4, CPAR2_205200, CPAR2_600990, CSM3, SYS3, CPAR2_206980, MRS4, CPAR2_407330, CPAR2_110440, CPAR2_106670, CPAR2_201010, SAS2, CPAR2_407460, PIL1, VMA22, CPAR2_401080, MSO1, CPAR2_500300,
CPAR2_103330, CPAR2_803430, CPAR2_103390, CPAR2_209820, GOA1, CPAR2_801750, CPAR2_107740, CPAR2_805400, CPAR2_104250, CPAR2_808890, CPAR2_806140, CPAR2_501415, AVT7, CPAR2_802740, CPAR2_108320, URA5, CPAR2_402860, CPAR2_406280, CPAR2_804840, CPAR2_109970, KAR5, MET8, CPAR2_400240, CPAR2_202840, SEC9,
CPAR2_801710, CPAR2_207810, CPAR2_805520, CPAR2_807640, CPAR2_303150, CPAR2_700920, RIM2, OST1, CPAR2_108800, YML6, CPAR2_106020, TAF4, CPAR2_801670, CPAR2_206430, CPAR2_407030, CPAR2_205430, MEP1, CPAR2_212510, CPAR2_807750, CPAR2_206570, CPAR2_602480, CPAR2_403960, CPAR2_803250, CPAR2_806970, DUO1,
RAD23, ABZ1, UBI4, CPAR2_403390, CPAR2_600600, CPAR2_406960, APL5, FAT1, CPAR2_703110, CPAR2_203410, CPAR2_302520, UGP1, CPAR2_110230, CPAR2_802530, CPAR2_213090, RPS8A, PIR32, PHB2, GLX3, CPAR2_302450, CPAR2_504090, CPAR2_204100, CPAR2_211360, RAD7, CPAR2_105470,
HPC2, CPAR2_201250, CPAR2_208000, CPAR2_203070, CDC55, CPAR2_203080, CPAR2_204270, CPAR2_108470, CPAR2_801450, CPAR2_400870, CPAR2_403090, NUP84, CPAR2_400260, CPAR2_805040, CPAR2_701510, ARP9, PGK1, PHO23, CPAR2_401860, CPAR2_109470, CPAR2_205810, CPAR2_701040, CPAR2_805360, TRP2, CPAR2_100250,
OXR1, CPAR2_703460, MRPL19, CPAR2_403140, ROD1, CPAR2_602890, CPAR2_500750, CPAR2_403000, RPS19A, RBR2, UTP8, GYP1, CPAR2_401130, CPAR2_404550, STE18, CPAR2_108100, CPAR2_400540, MDG1, LYS9, CPAR2_603500, RPA34, YWP1, CPAR2_105620, CPAR2_701480, CPAR2_405720,
SKP1, CPAR2_503460, CPAR2_806520, UTP22, CPAR2_801940, CPAR2_205540, FUN12, CPAR2_301250, CPAR2_702310, CPAR2_107040, CPAR2_204040, CPAR2_405080, CPAR2_802310, ERG2, CPAR2_601150, CPAR2_405050, RAD59, CPAR2_301080, CPAR2_212540, IST1, CPAR2_300320, PGA6, CPAR2_213890, CPAR2_300480, AAF1,
CPAR2_103660, CPAR2_800610, COX11, CPAR2_403740, CPAR2_213800, CPAR2_601130, KAR2, CPAR2_105730, SPC98, CPAR2_210310, CPAR2_806560, CPAR2_802900, SEC62, CPAR2_109650, CPAR2_504040, SSH1, CPAR2_600420, FGR50, VPS33, CPAR2_304300, PRE10, CPAR2_205010, CPAR2_402120, CPAR2_206520, CPAR2_209410,
MID1, CPAR2_107000, CPAR2_403270, CPAR2_201990, CPAR2_808430, CPAR2_702340, CPAR2_202460, CPAR2_208960, USO6, ACE2, CPAR2_502560, CPAR2_503390, CPAR2_206330, CPAR2_207240, CPAR2_601250, CPAR2_101780, CPAR2_401090, CPAR2_603020, CPAR2_602080, CPAR2_205450, CPAR2_204470, CPAR2_206010, CPAR2_212090, CPAR2_808530, CPAR2_202470,
CDC45, CPAR2_300950, CPAR2_804110, BUB3, INT1, MRP20, CPAR2_206970, CPAR2_502420, SSO2, VPS8, CPAR2_804010, CPAR2_210280, SPC34, CPAR2_700620, LYS2, CPAR2_302200, RCE1, CPAR2_103100, VAC8, CPAR2_213980, PEX11, CPAR2_107660, CPAR2_104730, CPAR2_808050, SPC3,
CPAR2_804270, RCH1, CPAR2_406580, CPAR2_213950, CPAR2_212950, CPAR2_202870, PEX22, RBF1, CPAR2_110140, CPAR2_108440, CPAR2_102620, CPAR2_101450, DEM1, CPAR2_301920, CPAR2_703910, CPAR2_107620, TRM12, CPAR2_102770, CTR2, NMD3, CPAR2_213020, CPAR2_103590, CDC23, CPAR2_402390, FMP45,
CPAR2_304000, CTP1, CPAR2_800980, NPT1, HAP41, YMC2, CPAR2_601880, CPAR2_801140, CPAR2_600950, CPAR2_200820, CPAR2_404510, ABP140, ACP1, CPAR2_502600, CPAR2_404710, CPAR2_203320, MTM1, CPAR2_206740, CPAR2_801780, POL32, CPAR2_404430, CPAR2_101990, CPAR2_704290, NGT1, FUR1,
SYS1, MTLA2, CPAR2_800910, TIP120, CPAR2_211490, CPAR2_701390, PUT1, HSK3, CPAR2_205000, RPL7, CPAR2_405150, KTI12, INO1, CPAR2_301870, PRM1, CPAR2_109190, CPAR2_802300, CPAR2_106860, CPAR2_204390, CPAR2_302740, CPAR2_110420, CPAR2_502610, GYP2, CPAR2_302860, CPAR2_803370,
CPAR2_704060, CPAR2_206760, CPAR2_202620, CPAR2_801310, RPL39, CPAR2_300410, CPAR2_100260, CUE5, CPAR2_209500, CPAR2_107470, CPAR2_303340, CPAR2_703560, CPAR2_601190, CPAR2_210300, CPAR2_201520, CPAR2_201740, CPAR2_802920, CPAR2_801540, CPAR2_210010, CPAR2_702080, NCR1, CPAR2_213550, CDC73, ABC1, CPAR2_301410,
CPAR2_303360, EXO84, CPAR2_701280, CPAR2_806040, CPAR2_703050, JEM1, CPAR2_304340, CPAR2_102910, CPAR2_203390, CPAR2_203340, CPAR2_403560, CPAR2_809060, SST2, CPAR2_206720, CPAR2_300110, FGR12, YBP1, SFH5, CPAR2_406690, CPAR2_503250, CPAR2_700700, CPAR2_301130, CPAR2_203820, CPAR2_200380, MFALPHA,
TOM6, MRPS9, SAC3, CPAR2_803210, CPAR2_601230, CPAR2_805090, CPAR2_106450, CPAR2_801990, CPAR2_301290, SEC4, CPAR2_603410, CPAR2_601940, ZDS1, CPAR2_101210, CPAR2_213680, CPAR2_103440, CPAR2_702540, ESS1, CPAR2_203840, CPAR2_704140, CPAR2_406080, CPAR2_201000, CPAR2_302330, CPAR2_100270, CPAR2_103010,
CPAR2_701700, CPAR2_700770, HEX3, CPAR2_213060, CPAR2_805180, PAM17, CPAR2_808310, CPAR2_407140, ALS6, CPAR2_500680, CPAR2_808030, CPAR2_207870, CPAR2_703700, CPAR2_104980, CPAR2_405760, CPAR2_101970, CPAR2_702840, CPAR2_400450, CPAR2_210880, APM4, CPAR2_302690, CPAR2_602460, CPAR2_404610, CPAR2_807390, CPAR2_205260,
PRE8, CPAR2_700840, CPAR2_807660, CPAR2_212520, CPAR2_406120, CPAR2_102980, CPAR2_603220, ITS1, CPAR2_300220, CPAR2_103070, FYV5, CPAR2_105350, NAR1, CPAR2_603790, CPAR2_302000, CPAR2_103800, CPAR2_105540, CPAR2_404000, CPAR2_600170, CPAR2_401190, CPAR2_400960, CPAR2_806430, CAS4, CPAR2_700850, CPAR2_808240,
CPAR2_210660, GAR1, OBPA, TOM40, CPAR2_403320, CPAR2_104260, CPAR2_701520, CPAR2_211680, ARO7, 5S-rRNA, CPAR2_603650, CPAR2_400080, FEN1, CPAR2_202260, HEM13, CPAR2_207460, CPAR2_601690, PTC8, WOR1, CPAR2_703080, CPAR2_802820, CPAR2_502100, CPAR2_102050, CPAR2_801170, USO5,
PRP42, CPAR2_702780, SEC2, COX9, CPAR2_201460, CPAR2_807210, CPAR2_500680.1, DIT1, PGA62, CPAR2_201160, CPAR2_403530, NUO2, CPAR2_205420, CPAR2_803190, CPAR2_808350, CPAR2_104180, CPAR2_100380, CPAR2_212030, BFR1, AGE3, CPAR2_806770, SPL1, BOI2, MRPL33, CPAR2_500580,
TAL1, ECM1, KRE5, TIM8, CPAR2_805490, BIG1, CPAR2_205870, CPAR2_401780, COG4, CPAR2_501230, CPAR2_402300, CPAR2_110490, CPAR2_806000, ZCF18, CPAR2_105720, VID27, CPAR2_200410, RPN6, CPAR2_101650, CSA2, CPAR2_804240, CPAR2_202180, CPAR2_303030, EMP70, CPAR2_402270,
CPAR2_102060, CPAR2_302920, CPAR2_403780, CPAR2_209640, CPAR2_212000, CPAR2_603550, CPAR2_101860, CPAR2_406640, CPAR2_100770, CPAR2_600360, CPAR2_703580, CPAR2_502310, CPAR2_702490, CPAR2_805690, CPAR2_802970, CPAR2_702230, CPAR2_105260, CPAR2_108610, ERB1, ERV46, CPAR2_213150, CPAR2_206710, CPAR2_801655, CPAR2_701360, CPAR2_600830,
CPAR2_100090, PHO91, CPAR2_207770, CPAR2_213560, CPAR2_210600, CPAR2_300020, CPAR2_804585, CPAR2_700740, ACT1, CPAR2_205190, CHS3, CPAR2_806180, CPAR2_301790, CPAR2_300690, CPAR2_703400, CPAR2_206030, CPAR2_102730, CPAR2_804590, CPAR2_600510, CPAR2_209580, VPS51, CPAR2_501410, CPAR2_105630, CPAR2_703230, CPAR2_102170,
CPAR2_102270, PNG2, CPAR2_808320, CPAR2_103470, PGA39, EMP46, CPAR2_201380, AHA1, CPAR2_704000, SPS20, CPAR2_801040, CPAR2_206910, CPAR2_109640, CPAR2_407320, CPAR2_500910, CPAR2_104560, CPAR2_303010, CPAR2_204190, BTS1, CPAR2_211990, CPAR2_101930, VRP1, CPAR2_106930, CPAR2_105090, CPAR2_703460.1,
TPI1, CPAR2_208560, CPAR2_406470, CPAR2_108290, CPAR2_501210, CPAR2_704100, PRP39, CPAR2_502340, CPAR2_800870, CPAR2_602030, UTP9, CPAR2_108680, ARG2, CPAR2_805810, CPAR2_403880, CPAR2_407760, CPAR2_807770, CPAR2_803070, SFT1, CHL4, BUR2, CPAR2_105120, CPAR2_100180, CPAR2_208520, TSR1,
CPAR2_400440, CPAR2_204850, CPAR2_808250, CPAR2_806270, CPAR2_201210, CPAR2_301530, CPAR2_400650, SLP2, MRP8, CPAR2_803090, HGC1, CPAR2_302290, CPAR2_806330, CPAR2_704120, CPAR2_103730, CPAR2_107350, CPAR2_805720, CPAR2_205960, CPAR2_807760, CPAR2_101800, GRP2, CPAR2_406680, CPAR2_213470, CPAR2_703010, PGA56,
CPAR2_205600, ARR3, CPAR2_806610, CPAR2_108540, CPAR2_403660, CPR3, CPAR2_201430, CPAR2_502920, CPAR2_200030, CPAR2_504130, CPAR2_803160, CPAR2_106350, CPAR2_807360, CPAR2_403190, CPAR2_701250, CPAR2_602690, OFI1, CPAR2_100410, AUT7, CPAR2_211010, CPAR2_602910, CPAR2_601280, CPAR2_703760, FAV2, CPAR2_805670,
CPAR2_100960, CPAR2_806030, CPAR2_209510, CSP37, CPAR2_304150, UTP4, DFG16, CPAR2_801700, CPAR2_600290, HSP30, CPAR2_701800, CPAR2_200860, VPS70, CPAR2_303240, CPAR2_208220, CHS4, YTM1, SUR7, CPAR2_503750, CPAR2_300610, CPAR2_804880, CPAR2_100290, UTP5, CPAR2_402410, CPAR2_210810,
CDC24, SRO77, CPAR2_211410, CPAR2_406190, CPAR2_809020, CTR1, GIR2, CPAR2_503100, CPAR2_805150, CPAR2_209710, CPAR2_301710, HIS3, CPAR2_204440, CPAR2_401020, GUP1, CPAR2_403460, CPAR2_203800, CPAR2_302700, CPAR2_502780, CDC34, CPAR2_301100, CPAR2_102490, CPAR2_807950, CPAR2_503850, CPAR2_202410,
CPAR2_704070, SIN3, CPAR2_303690, CPAR2_103630, EAF3, IFU5, CPAR2_209270, CPAR2_503840, RPP1A, SDH4, CPAR2_108390, CPAR2_205340, CPAR2_703260, CPAR2_104310, CPAR2_801160, CPAR2_204130.1, CPAR2_800770, CPAR2_808800, CPAR2_600400, CPAR2_304100, MAK16, CLN3, CPAR2_300210, SSU81, CPAR2_603100,
RIM20, CPAR2_209470, CPAR2_702300, AGE1, HEM4, CPAR2_203310, CPAR2_300980, CIS2, TOM1, CPAR2_200760, LAG1, ATP3, CET1, SPT20, CPAR2_500670, CPAR2_801970, CPAR2_401270, ERG27, CPAR2_400670, RGD1, CPAR2_303460, RHD3, TTR1, CPAR2_212820, CPAR2_602340,
CPAR2_405040, CPAR2_808840, SWD1, CPAR2_500420, RPS28B, CPAR2_209100, ECM15, CPAR2_700520, CPAR2_200540, HSP21, ADE1, CPAR2_702530, TRP1, CPAR2_206790, CPAR2_211330, CPAR2_404390, HYR31, CPAR2_105410, THI4, OCA6, CPAR2_601110, CPAR2_109700, SEC65, CPAR2_108280, CPAR2_205560,
HMX1, CPAR2_800820, CPAR2_207120, CPAR2_805580, CPAR2_502430, CPAR2_103960, CPAR2_406780, RVS167, CPAR2_104060, CPAR2_207480, CPAR2_404490, HYM1, CPAR2_206500, CPAR2_200400, RPL24A, CPAR2_401330, CPAR2_804990, CPAR2_201320, PGA46, MIM1, CPAR2_212490, CPAR2_400950, CPAR2_702930, SMP2, HIP1,
CPAR2_501090, MIG1, CPAR2_702600, CPAR2_401900, CPAR2_100980, CPAR2_808460, TIM10, CPAR2_500480, CPAR2_207800, CPAR2_702640, CPAR2_106280, CPAR2_205650, CPAR2_212380, CPAR2_702370, PSF1, CTF5, DAG7, PRE6, CPAR2_602140, CPAR2_106740, CPAR2_104360, PGA17, CPAR2_404750, CPAR2_214050, CPAR2_500370,
CPAR2_804420, CPAR2_400840, CPAR2_303290, DAD1, CPAR2_302830, CPAR2_205040, CPAR2_802350, CPAR2_303210, CPAR2_805410, CPAR2_404950, CPAR2_300440, CPAR2_806660, CPAR2_200420, CPAR2_404700, CPAR2_104195, CPAR2_104770, CPAR2_203630, CPAR2_802440, ADH, CPAR2_213580, CPAR2_801620, CTA3, CPAR2_213740, CPAR2_704080, CPAR2_803800,
CPAR2_703920, CPAR2_501840, CPAR2_203230, CPAR2_105150, CPAR2_603250, CPAR2_204870, MNP1, CPAR2_603670, ULP2, CPAR2_300540, CPAR2_602040, CPAR2_804340, SEC10, MTW1, CPAR2_402590, CPAR2_106880, CPAR2_502110, STE50, CPAR2_301950, SFI1, MXR1, CPAR2_801770, CPAR2_401840, CCC1, ECM38,
DOT4, MSS51, CPAR2_208480, CPAR2_404420, PGA13, CPAR2_407710, CPAR2_703250, CPAR2_211850, CPAR2_300550, CPAR2_800070, CPAR2_106720, CPAR2_503070, SWD2, CPAR2_212660, PGA1, CPAR2_601910, CPAR2_211730, CPAR2_402920, CPAR2_211170, CPAR2_802110, CPAR2_105170, CPAR2_600230, PSO2, ASR3, CPAR2_106015,
RKI1, CPAR2_406000, CPAR2_803110, CPAR2_207760, FIG1, CPAR2_108980, CPAR2_404620, MNL1, CPAR2_106290, CPAR2_502280, CPAR2_100440, DPM1, CPAR2_206860, TCO89, CPAR2_103650, MRPL8, CPAR2_807370, CPAR2_200670, CPAR2_603680, CPAR2_200160, CPAR2_804330, CGR1, SSK1, CPAR2_401400, CPAR2_701930,
CPAR2_600880, CPAR2_703040, CPAR2_602150, CDC12, CPAR2_201660, CPAR2_101600, CPAR2_501680, CPAR2_109110, CPAR2_205240, CPAR2_502460, RPS27A, CPAR2_105280, CPAR2_205270, CPAR2_404520, CPAR2_402890, CPAR2_503120, CPAR2_804800, CPAR2_104410, BUL1, YPS7, MIR1, CPAR2_209560, CPAR2_209000, RVS162, CPAR2_800990,
VPS28, CPAR2_702770, VPH1, CPAR2_802580, DPP3, CPAR2_104510, CPAR2_405880, WOR3, CPAR2_300180, GAP6, CPAR2_703860, CPAR2_209540, CPAR2_100970, CPAR2_405920, CPAR2_301930, CPAR2_200200, GSY1, SRV2, IML1, SEC14

GO term: molecular_function
A molecular process that can be carried out by the action of a single macromolecular machine, usually via direct physical interactions with other molecular entities. Function in this sense denotes an action, or activity, that a gene product (or a complex) performs.
Identifier: GO:0003674
Synonyms: molecular function
Child terms with annotated genes: cytoskeletal motor activity (7); catalytic activity (1337); signal sequence receptor activity (3); structural molecule activity (65); transporter activity (300); binding (1534); electron transfer activity (20); antioxidant activity (18); protein folding chaperone (21); translation regulator activity (1); molecular transducer activity (3); molecular adaptor activity (138); molecular function regulator activity (75); molecular carrier activity (23); transcription regulator activity (124); general transcription initiation factor activity (18); molecular sequestering activity (2); fusogenic activity (1); ATP-dependent activity (179); protein-containing complex destabilizing activity (1); translation factor activity (14)
